microRNA set: Spinal cordcervical
Species: Rattus norvegicus
Database: miEAA, Published expressed tissue mature

microRNAs (278):
rno-miR-483-5p, rno-miR-290, rno-miR-370-3p, rno-miR-132-3p, rno-miR-378a-3p, rno-miR-411-3p, rno-miR-129-1-3p, rno-miR-185-5p, rno-miR-409a-3p, rno-miR-31a-3p, rno-miR-300-5p, rno-miR-30e-3p, rno-miR-874-3p, rno-miR-150-5p, rno-miR-466b-5p, rno-miR-1249, rno-miR-192-5p, rno-miR-193a-3p, rno-miR-365-3p, rno-miR-219a-2-3p, rno-miR-490-3p, rno-miR-145-5p, rno-miR-337-5p, rno-miR-325-3p, rno-miR-2985,
rno-miR-320-3p, rno-miR-383-5p, rno-miR-214-3p, rno-miR-183-5p, rno-miR-3588, rno-miR-138-5p, rno-miR-376b-5p, rno-miR-652-5p, rno-miR-328a-3p, rno-miR-29b-3p, rno-miR-1-3p, rno-miR-30d-5p, rno-miR-223-3p, rno-miR-361-5p, rno-miR-92b-3p, rno-miR-380-3p, rno-miR-19b-3p, rno-miR-582-3p, rno-miR-672-5p, rno-miR-539-5p, rno-miR-543-3p, rno-miR-301a-3p, rno-miR-376a-3p, rno-miR-30a-5p, rno-miR-582-5p,
rno-miR-450a-5p, rno-miR-532-5p, rno-miR-532-3p, rno-miR-154-5p, rno-miR-143-3p, rno-miR-34b-5p, rno-miR-324-5p, rno-miR-92a-3p, rno-let-7d, rno-miR-1-5p, rno-miR-29c-3p, rno-miR-7b, rno-miR-331-3p, rno-miR-490-5p, rno-miR-127-3p, rno-miR-15b-5p, rno-miR-338-5p, rno-miR-542-3p, rno-miR-34a-5p, rno-miR-181a-1-3p, rno-miR-25-3p, rno-miR-107-3p, rno-miR-10b-5p, rno-miR-18a-5p, rno-miR-362-3p,
rno-miR-3573-3p, rno-miR-652-3p, rno-miR-1224, rno-miR-204-5p, rno-miR-3549, rno-miR-30c-5p, rno-miR-129-2-3p, rno-miR-499-5p, rno-miR-26a-5p, rno-miR-384-5p, rno-miR-423-5p, rno-miR-451-5p, rno-miR-350, rno-miR-19a-3p, rno-miR-376b-3p, rno-miR-100-5p, rno-miR-130a-3p, rno-miR-484, rno-miR-466b-3p, rno-miR-126a-5p, rno-miR-30a-3p, rno-miR-300-3p, rno-miR-101a-3p, rno-miR-702-3p, rno-miR-369-3p,
rno-miR-3559-5p, rno-miR-202-3p, rno-let-7b-3p, rno-miR-181d-5p, rno-miR-148b-3p, rno-miR-342-5p, rno-miR-126a-3p, rno-miR-342-3p, rno-miR-335, rno-let-7a-5p, rno-miR-99b-5p, rno-miR-151-5p, rno-miR-324-3p, rno-miR-455-5p, rno-miR-99a-3p, rno-miR-10b-3p, rno-miR-146b-5p, rno-miR-139-5p, rno-miR-152-3p, rno-miR-873-5p, rno-miR-219a-5p, rno-miR-872-5p, rno-miR-133b-3p, rno-miR-338-3p, rno-miR-138-2-3p,
rno-miR-344a-3p, rno-let-7d-3p, rno-miR-27a-3p, rno-miR-10a-5p, rno-miR-190a-5p, rno-miR-199a-5p, rno-miR-93-5p, rno-miR-7a-5p, rno-let-7e, rno-miR-496-3p, rno-miR-433-3p, rno-miR-379-3p, rno-miR-322-5p, rno-let-7a-1-3p, rno-miR-411-5p, rno-miR-674-3p, rno-miR-376a-5p, rno-miR-434-5p, rno-miR-410-3p, rno-miR-24-3p, rno-miR-3085, rno-miR-194-5p, rno-miR-497-5p, rno-miR-425-5p, rno-miR-448-5p,
rno-miR-7a-1-3p, rno-miR-598-3p, rno-miR-181b-5p, rno-miR-466b-2-3p, rno-miR-494-3p, rno-miR-3584-5p, rno-miR-409a-5p, rno-miR-140-5p, rno-miR-29c-5p, rno-miR-346, rno-miR-30b-5p, rno-miR-1949, rno-miR-326-3p, rno-miR-328a-5p, rno-miR-106b-5p, rno-miR-124-3p, rno-miR-421-3p, rno-miR-20a-5p, rno-miR-541-5p, rno-miR-30e-5p, rno-miR-20b-5p, rno-miR-664-2-5p, rno-miR-125b-5p, rno-miR-431, rno-miR-495,
rno-miR-186-5p, rno-miR-340-5p, rno-miR-34a-3p, rno-miR-22-3p, rno-miR-136-3p, rno-miR-153-3p, rno-miR-322-3p, rno-miR-221-3p, rno-miR-212-3p, rno-let-7i, rno-miR-96-5p, rno-miR-299a-5p, rno-miR-29a-3p, rno-miR-136-5p, rno-miR-190a-3p, rno-miR-384-3p, rno-miR-182, rno-miR-664-3p, rno-miR-222-3p, rno-miR-9a-5p, rno-miR-101b-3p, rno-let-7c-5p, rno-miR-341, rno-miR-378a-5p, rno-miR-195-5p,
rno-miR-33-5p, rno-let-7f-5p, rno-miR-24-2-5p, rno-miR-146a-5p, rno-miR-31a-5p, rno-miR-98-5p, rno-miR-30c-2-3p, rno-miR-382-5p, rno-miR-218a-5p, rno-miR-505-5p, rno-let-7b, rno-miR-505-3p, rno-miR-16-5p, rno-miR-142-3p, rno-miR-17-5p, rno-miR-154-3p, rno-miR-99a-5p, rno-miR-296-5p, rno-miR-377-3p, rno-miR-337-3p, rno-miR-125a-3p, rno-miR-345-5p, rno-miR-139-3p, rno-miR-382-3p, rno-miR-135a-5p,
rno-miR-21-5p, rno-miR-23a-3p, rno-miR-455-3p, rno-miR-22-5p, rno-miR-129-5p, rno-miR-199a-3p, rno-miR-137-3p, rno-miR-483-3p, rno-miR-210-3p, rno-miR-28-5p, rno-miR-487b-3p, rno-miR-542-5p, rno-miR-325-5p, rno-miR-379-5p, rno-miR-770-3p, rno-miR-27b-3p, rno-miR-434-3p, rno-miR-340-3p, rno-miR-181c-5p, rno-miR-125a-5p, rno-miR-103-3p, rno-miR-140-3p, rno-miR-181a-5p, rno-miR-485-5p, rno-miR-551b-3p,
rno-miR-34c-5p, rno-miR-128-3p, rno-miR-23b-3p, rno-miR-500-3p, rno-miR-133a-3p, rno-miR-330-3p, rno-miR-488-3p, rno-miR-26b-5p, rno-miR-1188-3p, rno-miR-381-3p, rno-miR-592, rno-miR-369-5p, rno-miR-323-3p, rno-miR-9a-3p, rno-miR-433-5p, rno-miR-448-3p, rno-miR-352, rno-miR-329-3p, rno-miR-764-5p, rno-miR-191a-3p, rno-miR-135b-5p, rno-miR-33-3p, rno-miR-196b-5p, rno-miR-758-3p, rno-miR-127-5p,
rno-miR-667-3p, rno-miR-374-5p, rno-miR-376c-3p
